Phenotype: thick ears
Species: Mus musculus
Database: Mouse Genome Informatics, Mammalian Phenotype annotations of single-gene genotypes
Description: increased width of the epidermal and cartilaginous tissue that makes up the ear
Identifier: MP:0000019
Parent terms: is a abnormal outer ear morphology

Genes whose perturbation gives this phenotype (4):
- Flg (filaggrin): Flg<ft>/Flg<ft> PMID:4557539
- Foxp3 (forkhead box P3): Foxp3<sf>/Y PMID:2053595
- Pstpip2 (proline-serine-threonine phosphatase-interacting protein 2): Pstpip2<Lupo>/Pstpip2<Lupo> PMID:16397132
- Bmp5 (bone morphogenetic protein 5): Bmp5<se>/Bmp5<se>
